Phenotype: behavior
Species: Danio rerio
Database: ZFIN single-gene phenotypes, by affected structure or process
Description: The internally coordinated responses (actions or inactions) of animals (individuals or groups) to internal or external stimuli, via a mechanism that involves nervous system activity.
Identifier: GO:0007610
Synonyms: behavioral response to stimulus; behaviour; behavioural response to stimulus
Parent terms: is a multicellular organismal process
Child terms with annotated genes: thigmotaxis (267); aggressive behavior (16); behavioral defense response (11); learning or memory (74); rhythmic behavior (23); locomotory behavior (377); feeding behavior (30); visual behavior (175); chemosensory behavior (1); mechanosensory behavior (34); reproductive behavior (17); adult behavior (14); larval behavior (96); social behavior (36); hatching behavior (2); exploration behavior (22); behavioral response to pain (1); foraging behavior (2); motor behavior (10)
Aspect: biological process
Further genes annotated only to more specific terms: 812

Genes whose perturbation gives this phenotype (39):
- ache (acetylcholinesterase (Yt blood group)): (quality) ache<sb55/sb55> ZDB-PUB-060503-2
- ap1b1 (adaptor related protein complex 1 subunit beta 1): (quality) ap1b1<tm246a> ZDB-PUB-060503-2
- atoh7 (atonal bHLH transcription factor 7): (process quality) atoh7<th241/th241> (TL) ZDB-PUB-191226-3
- cacna1da (calcium voltage-gated channel subunit alpha1 Da): (quality) cacna1da<tc323d/tc323d> ZDB-PUB-060503-2
- cdh23 (cadherin related 23): (quality) cdh23<tc242b/tc242b> ZDB-PUB-060503-2; (quality) cdh23<tz300/tz300> ZDB-PUB-060503-2; (quality) cdh23<tc317e/tc317e> ZDB-PUB-060503-2; 1 more
- chd7 (chromodomain helicase DNA binding protein 7): (occurrence) chd7<ck004a/+> ZDB-PUB-191015-18
- chrna1 (cholinergic receptor nicotinic alpha 1 subunit): (quality) chrna1<b107/b107> (AB) ZDB-PUB-060503-2
- csm: (quality) csm<tr279> ZDB-PUB-060503-2
- cyfip2 (cytoplasmic FMR1 interacting protein 2): (quality) cyfip2<tr230b/tr230b> ZDB-PUB-060503-2; (quality) cyfip2<ta229f/ta229f> ZDB-PUB-060503-2
- cyp19a1a (cytochrome P450 family 19 subfamily A member 1a): (process quality) WT + MO2-cyp19a1a ZDB-PUB-180606-6
- dab1a (DAB adaptor protein 1a): (process quality) dab1a<ic3031/ic3031> ZDB-PUB-191015-11
- eps: (quality) eps<tt286c> ZDB-PUB-060503-2
- extl3 (exostosin like glycosyltransferase 3): (quality) extl3<tm70g/tm70g> ZDB-PUB-060503-2; (quality) extl3<tp67z/tp67z> ZDB-PUB-060503-2; (quality) extl3<tw24/tw24> ZDB-PUB-060503-2; 5 more
- fgfr1a (fibroblast growth factor receptor 1a): (process quality) fgfr1a<t2227/t2227> ZDB-PUB-191206-22
- fsi: (quality) fsi<u28> ZDB-PUB-060503-2
- hcrt (hypocretin neuropeptide precursor): (process quality) hcrt<zf719/zf719> ZDB-PUB-151119-3
- kctd12.2 (potassium channel tetramerization domain containing 12, tandem duplicate 2): (process quality) kctd12.2<fh312/fh312> ZDB-PUB-150902-1
- lepa (leptin a): (process quality) lepa<cy50/cy50> ZDB-PUB-181216-4; (process quality) lepa<cy50/cy50> ZDB-PUB-200227-1
- lre: (quality) lre<cw1> (AB) ZDB-PUB-060503-2
- lze: (quality) lze<a101> ZDB-PUB-060503-2
- minar1 (membrane integral NOTCH2 associated receptor 1): (process quality) minar1<zf3113/zf3113> (AB) ZDB-PUB-180807-8
- myo6b (myosin VIb): (quality) myo6b<ru920/ru920> (TL) ZDB-PUB-060503-2
- myo7aa (myosin VIIAa): (quality) myo7aa<ty220/ty220> ZDB-PUB-060503-2; (quality) myo7aa<tr202/tr202> ZDB-PUB-060503-2; (quality) myo7aa<tc320b/tc320b> ZDB-PUB-060503-2
- nbeaa (neurobeachin a): (decreased occurrence) nbeaa<fh364/fh364> (AB/TU) ZDB-PUB-141209-8
- pcdh15a (protocadherin-related 15a): (quality) pcdh15a<tc256e/tc256e> ZDB-PUB-060503-2; (quality) pcdh15a<th263b/th263b> ZDB-PUB-060503-2
- per1b (period circadian clock 1b): (process quality) per1b<sus001Tg/sus001Tg> ZDB-PUB-150213-3
- prnprs3 (prion protein, related sequence 3): (process quality) prnprs3<ua5001/ua5001> (AB) ZDB-PUB-180124-3
- slc17a6b (solute carrier family 17 member 6b): (process quality) slc17a6b<tc257z/tc257z> (TL) ZDB-PUB-191226-3
- slc6a3 (solute carrier family 6 member 3): (process quality) slc6a3<zf1089/zf1089> ZDB-PUB-171107-12
- sph: (quality) sph<cm24> ZDB-PUB-060503-2
- unm_m493: (quality) unm_m493<m493> (AB) ZDB-PUB-060503-2
- unm_t30230: (quality) unm_t30230<t30230> (TU) ZDB-PUB-060606-1
- unm_t30231: (quality) unm_t30231<t30231> (TU) ZDB-PUB-060606-1
- unm_t30233: (quality) unm_t30233<t30233> (TU) ZDB-PUB-060606-1
- unm_t30234: (quality) unm_t30234<t30234> (TU) ZDB-PUB-060606-1
- unm_t30235: (quality) unm_t30235<t30235> (TU) ZDB-PUB-060606-1
- unm_ti230x: (quality) unm_ti230x<ti230x> (TU) ZDB-PUB-060503-2
- unm_ty85x: (quality) unm_ty85x<ty85x> (TU) ZDB-PUB-060503-2
- vldlr (very low density lipoprotein receptor): (process quality) vldlr<ic3030/ic3030> ZDB-PUB-191015-11
